OVOL2 (ovo like zinc finger 2)
Homo sapiens, ChEA3 tissue library, lung

Content: genes co-expressed with the factor in samples of this tissue

Co-expressed genes (300):
HOOK1, ESRP1, BSPRY, NFRKB, RBBP8NL, CDC42BPG, ELMO3, ST14, RAB25, GRHL2, KDF1, PKP3, RHPN1, IGSF9, MYO5B, ARHGEF19, EPCAM, PAK6, GLB1L2, NHSL3, CLCNKB, SPINT2, CAMSAP3, CLDN7, BAIAP2L1,
MST1R, CDC50B, DLG3, ATP5PBP1, RP11-290D2.5, SPTBN2, RP11-52B19.1, HMGN2P21, LAD1, ARHGEF16, SPINT1, KRT19, HNRNPA1P45, NXF4, UBE2V2P1, RP11-388M20.7, MFAP1P1, PRSS22, SLC25A51P2, MAGEF1, RCC2, RPS3AP30, FAAH, RPL7AP3, RHOD,
SACK1H, AC068134.10, AC105052.1, RP11-366M4.17, SLC39A4, RNF223, AP1M2, EPS8L1, EPN3, EVPL, HSPD1P16, LSM6P2, CYB561, FBXO41, C1orf226, MAL2, TTC9, KRTCAP3, B3GNT3, CDS1, TRAF4, RP11-328C8.2, FOXA1, RIPK4, CLDN4,
RP1-4G17.5, LSR, MACROD1, CKB, CDCA7L, CHMP4C, SLC37A4, RP11-565P22.6, SCNN1A, JAG2, SAPCD2, TPD52, HDGF, AIF1L, LRRC45, CEP131, DUS1L, LRATD2, MAPK13, ADGRL1, PLEKHA7, MROH6, SLC29A2, PPP1R16A, ESPNP,
ADAM15, CNKSR1, KRT18P34, KRT18P28, TJP3, REPIN1, AC068522.4, CBLC, MAGEA3, RAB17, ESPN, NMNAT2, WNK2, SMG7, GID8, RPL8, LRP5, SMPDL3B, PATZ1, SCRIB, DVL1, PROM2, ZNF512B, CLDN3, EPB41L4B,
SLC25A10, EPS8L2, MCAT, STARD10, RP11-423E7.1, GRIN1, PAQR4, PRR36, SH3GLB2, ARHGAP39, SMIM22, AP000866.1, TMC4, TMEM54, FBRSL1, SMARCA4, TGFA, CDH3, PRRG2, RAC3, SSH3, F12, CNNM4, PODXL2, LRRC56,
TMEM270, MAP3K9, PTPRF, EEF1E1-BLOC1S5, SERTAD4, MAZ, MARK2, DYNC2I2, HS6ST2, CLDN9, RECQL4, LOC102724560, TJP2, MCM2, CYSRT1, MB, ESRP2, SORD, TAF4, UBQLN4, NR2F6, MAGEA6, GLS2, MARCKSL1, RP11-883G10.1,
TFDP1, JPT2, NKX1-2, LSM14B, WDR90, AKAP1, SREBF2, RPS3, RP11-275F13.3, B4GALNT4, SPATA3, HOOK2, ZNF501, RAI1, SNRNP200, MTA1, CRB3, KIFC2, VAV2, TNK1, TTLL12, ZNF444, AGRN, CRABP2, APH1A,
MAGEA2, AC012501.3, CYP2J2, RGL3, TP73, PICK1, JPH1, MTX2, LMTK3, AK2, ARHGAP8, USP43, ZMIZ2, CHD4, EIF1P2, OVOL1, NMU, ANO9, CBX2, SRMS, CMTM8, ADGRF1, OSBPL7, LTBP3, TNFRSF21,
YBX2, NELFB, ZBTB12, C8orf82, COBL, VWDE, GPT2, KIF1A, RP5-875O13.7, ANKS6, ARHGEF5, THEM6, PLPP2, CTXN1, PLCB3, AGAP1, ZNF784, CCDC120, TRAF7, FUT3, P2RY2, FOXO6, FOXN4, CDH1, CTAGE8,
PPP1R13L, DOK7, LRRC61, HCN3, LINC03040, RP13-128O4.3, CHERP, RHBDL1, GSE1, KMT5C, LAGE3, NCAPD3, CPSF4, FASN, RPRM, BICDL2, MDK, RP11-271K11.1, AC073465.1, MEX3A, PACSIN2, TCF3, LYPLA2, PPL, CAPN1,
DMKN, ARRDC1, KCNK1, SUSD4, FER1L4, GIPC1, TACSTD2, NTN1, HNRNPD, MAB21L4, SSRP1, EHMT2, PHLPP1, TMEM52, PRPF19, POP1, ATG4B, RP1-130L23.1, MCM3, JUP, FOXP4, MT-CO2, AC005077.14, TMEM265, ENKD1
